Organism: Homo sapiens
Source: Enrichr library BioPlex 2017
Set type: proteins that physically interact with the named protein or belong to its complex
Resource: http://bioplex.hms.harvard.edu/

Genes (10):
ECE2, HLA-DRA, KCNIP1, KCNIP2, KLK4, LACRT, MTX1, PRR4, SCGB1D1, TFPI

Gene list: KCNIP4
